Organism: Homo sapiens
Source: miEAA, GO Annotations indirect mature

microRNAs (16):
hsa-miR-4789-3p, hsa-miR-15a-5p, hsa-miR-335-5p, hsa-miR-6879-3p, hsa-miR-124-3p, hsa-miR-15b-5p, hsa-miR-195-5p, hsa-miR-6755-3p, hsa-miR-8485, hsa-miR-603, hsa-miR-16-5p, hsa-miR-3941, hsa-miR-9-5p, hsa-miR-362-3p, hsa-miR-148b-3p, hsa-miR-329-3p

microRNA set: carnitine transport (GO:0015879)
